Organism: Escherichia coli K-12 MG1655
Source: iModulonDB, dataset precise1k
Method: independent component analysis of an RNA expression compendium
Expression variance explained: 0.13%

Member genes:
- thrA (b0002): fused aspartate kinase/homoserine dehydrogenase 1 [Amino acid transport and metabolism]
- thrB (b0003): homoserine kinase [Nucleotide transport and metabolism]
- borD (b0557): DLP12 prophage; prophage lipoprotein BorD [Function unknown]
- ilvC (b3774): ketol-acid reductoisomerase (NADP(+)) [Amino acid transport and metabolism]
- ymjB (b4524): pseudo

iModulon: thrA KO iModulon
Function: thrA KO and compensatory transcriptional changes
Category: Uncharacterized
